# Carnitine palmitoyl transferase 2 deficiency

Organism: Homo sapiens
Source: Enrichr library Rare Diseases AutoRIF Gene Lists
Set type: genes associated with a disease
Resource: https://amp.pharm.mssm.edu/geneshot/

Genes (18):
- PPARGC1A (PPARG coactivator 1 alpha)
- GDF15 (growth differentiation factor 15)
- MTOR (mechanistic target of rapamycin kinase)
- UGT1A3 (UDP glucuronosyltransferase family 1 member A3)
- C3 (complement C3)
- VHL (von Hippel-Lindau tumor suppressor)
- CBLIF (cobalamin binding intrinsic factor)
- SLCO1B1 (solute carrier organic anion transporter family member 1B1)
- C2 (complement C2)
- ACADVL (acyl-CoA dehydrogenase very long chain)
- UCP1 (uncoupling protein 1)
- ABCB1 (ATP binding cassette subfamily B member 1)
- FGF21 (fibroblast growth factor 21)
- CPT2 (carnitine palmitoyltransferase 2)
- CPT1B (carnitine palmitoyltransferase 1B)
- ABCG2 (ATP binding cassette subfamily G member 2 (JR blood group))
- CYP2C8 (cytochrome P450 family 2 subfamily C member 8)
- MYOD1 (myogenic differentiation 1)
